Phenotype: chemical compound accumulation: increased (fumarate(2-))
Species: Saccharomyces cerevisiae S288C
Database: Saccharomyces Genome Database phenotype annotations
Parent terms: is a chemical compound accumulation: increased

Genes whose perturbation gives this phenotype (1):
- PRO1 (glutamate 5-kinase): unspecified, classical genetics, increase in the intracellular ratio of fumarate when compared to wt PMID:32748014
